Organism: Homo sapiens
Source: miEAA, miRWalk GO mature

microRNAs (27):
hsa-miR-324-3p, hsa-miR-93-3p, hsa-miR-18a-3p, hsa-miR-615-3p, hsa-miR-23b-3p, hsa-miR-125a-5p, hsa-let-7c-5p, hsa-miR-425-5p, hsa-let-7b-5p, hsa-miR-216b-5p, hsa-miR-16-5p, hsa-let-7a-5p, hsa-miR-106b-5p, hsa-miR-22-3p, hsa-miR-183-5p, hsa-miR-186-5p, hsa-miR-10a-5p, hsa-miR-93-5p, hsa-miR-940, hsa-miR-337-3p, hsa-miR-26b-5p, hsa-miR-760, hsa-miR-10b-5p, hsa-miR-31-5p, hsa-miR-221-3p,
hsa-miR-652-3p, hsa-miR-1-3p

microRNA set: GO0061077 chaperone mediated protein folding
